# Ampa cells, Brain

Organism: Homo sapiens
Source: singleCellBase
Tissue: Brain

Markers, PMID 31784728 (4):
GRIA1, GRIA2, GRIA3, GRIA4

Papers: Neuronal impact of patient-specific aberrant NRXN1alpha splicing
